Organism: Homo sapiens
Source: Enrichr library DisGeNET
Set type: genes associated with a disease
Resource: https://www.disgenet.org

Genes (664):
IRS2, RAB20, GLI1, SLC28A1, APEX1, CCKBR, MET, GLB1, CSPG4, SCT, MUC2, CDKN2D, IFNA5, BCAR1, PNP, PDGFD, TACSTD2, PRSS1, EP300, GSN, ADAM8, CCL2, SFN, GOT2, HPSE,
CCR6, ATRX, TFPI2, SMAD7, VDR, VEGFB, SOD2, TFF1, SIRT3, TYMS, RAD51, APOE, MMP14, NPTX2, KLF5, MAPK1, AGFG1, RB1, PDGFA, S100P, DUSP1, EZR, MUC5AC, BRAF, HMOX1,
PIK3CG, CIB1, LOX, EPCAM, LTBR, COL14A1, PAWR, TGM2, ATM, CHMP1A, SELP, SOCS1, MBD1, MAGEA3, PPARG, DCN, GABPA, MAPK3, CLDN1, ETV4, MSLN, XIAP, REG4, GATD3, LYVE1,
RPL19, NTRK3, AURKA, ARMC5, CXCL14, MIR181A2, QSOX1, IFNAR2, SYT1, CTSB, MEN1, NRG1, SEL1L, B3GNT6, IGFBP3, ASPM, GATA5, IL2, CNR1, ITGA1, PAK4, TIMP2, ABCC2, TAPBP, TXNIP,
SFRP1, HNF1A, MAPK14, THOC1, CD44, CD24, PTTG1, SPINK1, RDX, DLG5, RPS16, MT-CO2, AHSA1, OGG1, ALK, RBBP8, TFF2, ANXA10, NGFR, JAK2, MSH2, MUC4, GDF15, KRT8, ODC1,
ARHGEF2, IRS1, PCNA, PTEN, IL6R, PLG, FGF10, GABBR1, FUT2, GPRC5A, CCNE1, CXCR4, MIR216A, GCG, KDM4A, PALB2, NTS, CASP8, PWAR1, KRAS, FXYD3, IL1A, WSB1, FLT4, ALDH1A1,
SOX9, TGFBR2, MDM2, MARK2, TIAM1, CA2, KIF20A, FGF7, BNIP3, FANCA, OGFR, SLC52A2, CCL28, CXCR1, FOXP1, BCL2, RET, CNR2, PARP1, WWTR1, NFKB1, LGALS3, SETD2, PARPBP, ETS1,
IGF2BP2, PWAR4, RAC1, ADGRG1, EBAG9, P2RY2, TP53, MAP2K4, CFLAR, EIF5A, MGAT4B, SYCP1, NOS2, JAG1, SSTR1, BGN, IGFBP2, NOS3, NRP2, SLC29A1, CXCL8, CDC42BPA, GABRB3, EEF1G, FUT3,
MSX2, ERCC1, MAG, IL13, PER1, GPI, TSC2, PTGS2, TP63, MIA, NFE2L2, MGAT4A, IFNG, SEMA5A, PDX1, HSP90AA1, MPO, MAP2K7, TXN, PFKFB3, ENTPD5, RAP1GAP, SERPINE2, MAP4K1, FBXW7,
RECK, SFRP5, RNASEL, MIR10A, ITGA2, LETMD1, C20orf181, FOXP3, ZG16B, SERPINE1, CDK9, BMAL1, F3, FHIT, GRAP2, ANXA2, TNFRSF10B, MRC1, DCC, CTSD, TWIST1, EPHB2, MIR196A1, CTNNA1, TAS2R13,
SFRP2, CRK, TGFA, SLC39A4, IGF1R, KIT, TLR9, IFNAR1, MGMT, PLAC8, NFATC1, PTH1R, CXCR2, MTHFR, LILRB4, RNF19A, EGF, FXYD5, TNF, LMO4, KRT20, SLC7A11, SLPI, CCAT1, KMT2C,
BCL2L1, TM4SF1, ADAM10, SERPINB5, HDAC7, GATA4, HMGB1, PLK1, ATR, SOX15, VAV1, RASA1, APC, NQO1, MMP26, RALBP1, IER3, MIR29A, AAGAB, SMAD2, SLC5A5, TGFBR3, ITGB1, GATA6, ERBB2,
LY6E, POLDIP2, VEGFC, FASLG, PDGFB, ALOX15, HGF, SULF1, IDO2, MIR219A1, SST, CCKAR, GSTP1, IHH, ADH5, CHEK2, JAK1, BRCA2, CDH1, GAST, COL11A2, BAP1, NOX4, GSK3A, BMI1,
AHR, SLC35F6, ECT2, SIAH1, FGF2, AKT1, CDKN2A, WNK1, ADM, KSR1, SMO, LTB4R, NLRP2, RHOC, CASP3, NOTCH1, ANGPTL4, B3GNT2, SHH, TIMP1, VEGFD, ROCK1, BHLHE40, EFEMP1, P2RX7,
IFNA1, TPX2, CHUK, LEPQTL1, CPOX, STK11, IL24, PSCA, ETAA1, SSTR2, COL18A1, ACVR1B, PLAUR, NOP53, F2RL3, TERT, BGLAP, OAZ1, FLT1, GORASP1, RTRAF, MIR155, GHRH, ALDH2, FGF13,
NTRK1, MTRR, MMP9, PTHLH, BAG3, LDOC1, SAI1, RIPK1, MMRN1, CDKN1C, PNO1, BRCA1, PTPN11, IL4, KDR, TGFBR1, PRKCD, PALLD, MTR, NT5DC3, APLP2, SORBS2, FGFR2, TP73, DDIT3,
MAP3K5, COPS5, F2R, CXCL12, MAP3K1, MTAP, BIRC5, PKM, KIF14, ACVRL1, NNMT, VEGFA, TRAF2, NCAM1, SMURF1, CTNNB1, ADA2, HES1, CEBPA, ITGA6, NOTCH3, MUC17, PRKAR1A, SSTR5, HGFAC,
CCN2, CCR5, DKK3, GADD45A, ABO, RELN, VTN, MIR137, SFRP4, RALB, AKT2, CHST15, ERCC2, CST1, TRIM33, EGFR, PIM3, THBS1, AXL, SEMA3A, SLC5A8, IFNA2, RELA, CDKN2B, NEK8,
RRM1, CDKN1B, WT1, COX5A, GUCY2F, ABCC5, EZH2, RPAIN, STK33, GAGE1, CYP2B6, MAGED1, CD34, RNF43, SPARC, LSM1, PDHX, MIR191, CXCL16, SRPK1, SLIT2, FOXO1, A4GNT, PIK3CA, MICOS10-NBL1,
PTF1A, CAV1, CSF2, VMP1, CHKA, ATN1, ILK, FOXL1, S100A8, FLT3LG, F2RL1, CCK, HOTAIR, PRKCZ, NR4A1, UMPS, MAPK8, BMP4, SRRM2, HSPA5, PALD1, CDC25B, BAX, CTNND1, DNM2,
NCOA3, TGFB1, GIPC1, WNT5A, MIR21, TSC1, TMSB4X, SPP1, HRAS, WWOX, TLR2, PTBP1, XRCC2, AGR2, CEACAM5, CCND1, GDNF, ONECUT1, ALOX5, PPY, MIR210, NR2F2, STAT3, ACVR1, VHL,
FANCC, PSD4, SMAD1, HP, SDC1, LUM, CCR7, DDR1, CA9, RIMS2, GH1, HHIP, ICAM1, LDLR, CYP1A2, CDK4, RUNX3, KLF4, GATA3, AGER, ELK3, DPYD, ARPC1A, GPC1, MMP2,
NR5A2, MYC, GLP1R, CACYBP, RIOK3, CDK2, GJB2, CSF1, CLDN4, PROX1, GMNN, CEACAM6, AIMP2, PFKFB4, TNFSF10, PLAT, GCNT1, POSTN, CCN1, EIF4A3, IGF1, EIF3F, TGFBI, NAT2, MIR127,
CST6, CSF3, UQCRFS1, TYMP, MSN, RPL13, LINC00673, IL4R, IFNB1, IL6, RARG, PLAU, DCAF1, HOTTIP, MMP7, PTCH1, PROM1, BUB1, DAXX, TAGLN, S100A6, SLC2A1, NOTCH4, MIR150, CS,
BRI3BP, HMGA2, IRF2, PARN, PIK3CB, HIF1A, NBL1, TTK, ESRP1, ID1, FOXM1, ERBB4, SEMA6A, LCN2, MIR204, SCTR, COX8A, NDRG2, PMAIP1, APOC1, GCGR, JUN, TRIB3, ENG, MTOR,
NDRG1, SRC, OSBPL5, LDHA, SSTR3, IL1B, RBMS3, XRCC3, PMS1, PTN, IER2, NR1I2, NRP1, FANCG, HK2, RALA, MUC1, GATD3B, NFKBIA, SMAD4, SPARCL1, ARID1A, GNAS, CLDN7, PIK3CD,
ABCC3, SUGCT, DUSP6, SPOCK1, MME, S100A4, ZNRF3, CLPTM1, KLK7, CDX2, NES, GSK3B, FAS, MIR27A

Gene list: Pancreatic Neoplasm
